Organism: Homo sapiens
Source: CellMarker 2.0
Tissue: Blood
Condition: normal

Marker genes (3):
- SPN (sialophorin): reported as CD43; experiment (PMID 31507618)
- CD27 (CD27 molecule): experiment (PMID 31507618)
- MS4A1 (membrane spanning 4-domains A1): reported as CD20; experiment (PMID 31507618)

Cell type: B1 cell, Blood
Cell Ontology: CL:0000819
Papers: Encoding the Sequence of Specific Autoantibodies Against beta-Amyloid and alpha-Synuclein in Neurodegenerative Diseases. Frontiers in immunology 2019 (PMID 31507618)
